Relations of Homo sapiens VDAC1 in MSigDB transcription factor motif sets, through Pathway Commons

VDAC1 has its expression controlled by ESRRA.